GO term: negative regulation of erythrocyte apoptotic process
Species: Macaca mulatta
Database: Gene Ontology annotations
Description: Any process that stops, prevents or reduces the frequency, rate or extent of erythrocyte apoptotic process.
Identifier: GO:1902251
Synonyms: down regulation of erythrocyte apoptotic process; down regulation of RBC apoptotic process; down regulation of red blood cell apoptotic process; down-regulation of erythrocyte apoptotic process; down-regulation of RBC apoptotic process; down-regulation of red blood cell apoptotic process
Parent terms: is a negative regulation of myeloid cell apoptotic process; is a regulation of erythrocyte apoptotic process
Regulates: negatively regulates erythrocyte apoptotic process
Aspect: biological process
Evidence codes: IEA electronic annotation

Genes annotated directly (1):
- EPO (erythropoietin): involved in, IEA
